# ANKRD10

Organism: Homo sapiens
Source: miEAA, miRTarBase mature

microRNAs (3):
hsa-miR-122-5p, hsa-miR-19b-3p, hsa-miR-218-5p
